AMPH (Homo sapiens): relations recorded in MSigDB transcription factor motif sets

AMPH has its expression controlled by AR; ESRRA; HMX1; MAZ; REPIN1; TAL1; TCF3; TFAP4.